GO term: potassium ion leak channel activity
Species: Gallus gallus
Database: Gene Ontology annotations
Description: Enables the transport of a potassium ion across a membrane via a narrow pore channel that is open even in an unstimulated or 'resting' state.
Identifier: GO:0022841
Parent terms: is a potassium channel activity; is a leak channel activity
Aspect: molecular function
Evidence codes: IBA biological aspect of ancestor; IEA electronic annotation; ISS sequence or structural similarity

Genes annotated directly (4):
- KCNK10 (potassium two pore domain channel subfamily K member 10): enables, IBA; IEA
- KCNK3 (potassium two pore domain channel subfamily K member 3): enables, IBA; IEA
- KCNK7 (potassium two pore domain channel subfamily K member 7): enables, IBA; IEA
- TMEM175 (transmembrane protein 175): enables, IBA; ISS

Genes annotated directly: enables, IBA (10):
KCNK12, KCNK13, KCNK15, KCNK16, KCNK17, KCNK18, KCNK2, KCNK4, KCNK5, KCNK9
